Organism: Mus musculus
Source: MSigDB 2026.2.Mm, GO biological process

Members (10):
Ccnb1 Cpox Cyp1a1 Inhbb Map1b Nr4a2 Scn1b Scn2b Scn3a Star

Gene set: GOBP_RESPONSE_TO_INSECTICIDE
response to insecticide
Exact source: GO:0017085
